SLC17A6 (Homo sapiens): relations recorded in curated interaction databases

SLC17A6 interacts with MAPT (IntAct) [PMID 35063084]; SRPK2 (BioGRID) [PMID 26167880].